Organism: Homo sapiens
Source: Enrichr library lncHUB lncRNA Co-Expression
Set type: genes whose expression correlates most with the named gene across public RNA-seq samples
Resource: https://amp.pharm.mssm.edu/lnchub/

Genes (100):
A1BG A1CF AADAC ABCB11 ABCB4 ABCC6 ABCG5 ABCG8 ACOT12 ACOX2 ACSM5 ADH1A ADH4 ADH6 AFM AGMO AGXT AKR1D1 ALB ANGPTL3 APOA5 APOC4 ARID3C ASPDH C6
C8A C8B CCL16 CFHR2 CIDEB CPB2 CPN2 CYP2C8 CYP2C9 CYP4A22 CYP4F2 CYP8B1 DAO DPYS F11 F12 F13B F7 F9 FETUB FTCD FUOM GCKR GLYCTK GYS2
HAAO HAO1 HPX HSD17B6 IL27 INHBC ITIH1 ITIH4 KLKB1 LEAP2 LPA MASP2 MAT1A MST1 MTTP NR1I3 OTC PCK2 PFKFB1 PIPOX PLG PLGLB1 PLGLB2 PON1 PON3
PROC PROZ PXMP2 RBP4 RDH16 RGN RTP3 SARDH SERPINA10 SERPINA4 SERPINC1 SERPIND1 SLC10A1 SLC22A1 SLC27A5 SLC2A2 SLC38A4 SLCO1B1 TFR2 TLCD4 TTC36 TTPA UGT2B10 UPB1 UROC1

Set: HNF4A-AS1
